Organism: Homo sapiens
Source: GTRD 20.06 (part 1 of 5)
Method: at least one ChIP-seq meta-cluster of the factor in the promoter, -1000 to +100 bp from the transcription start site

Bound genes (13124):
C17orf75, ZNF337, MBNL1, TMEM42, RN7SL649P, RBM4B, MED18, PAFAH2, RN7SL16P, AC008808.1, AC018926.2, RIIAD1, POLQ, DNAJA2, AC090651.1, TMEM161A, TTC7A, ST3GAL3, SPTAN1, KCNC3, ENSG00000234353, PTPA, RPL39L, ENSG00000265261, MICAL1,
ADORA2A, TRBC2, PARP1, HAUS2, MIR3143, WDFY3, SET, SMARCD3, FOXP1, DCTN1, AC092807.1, ENSG00000281656, DDHD1, KLF4P1, AL513165.1, UNC119, AL365181.3, CYP2D8P, AL671710.1, LOC388282, PNPLA3, GSK3B-DT, LSMEM1, ENSG00000278991, KCNN2,
ADD1, AC004854.2, MGC16275, H3C4, ZNF223, CYP2R1, ARSA, WDR19, RPL36AL, UHRF2, COX7C, MAP3K6, AC018904.2, TMX2-CTNND1, ENSG00000258101, DUSP3, MMRN2, SAMHD1, PYROXD2, ARRDC4, DKC1, ZNF350-AS1, AC023078.1, WWTR1, RAB14,
HOXB7, NPRL3, CDC40, MFSD2A, ZKSCAN2, CYRIB, MIR4757, GHRL, FANCI, THBS3, GGNBP2, SLC9B1, GARIN5B, PIEZO1-AS1, GPR42, MRPL34, FOXD1, ENSG00000283411, AL627171.1, AC145423.3, SLC39A6, PABPN1, ZMYND10, LOC124902105, RPL24,
AFG1L, ESCO1, TOGARAM2, ENSG00000248208, SSBP3P5, DHRS11, CYP2U1, AL354977.2, CRABP2, AP000254.2, ORMDL1, TICRR, SEZ6, STIP1, ENSG00000250645, BOP1, DVL2, CTAGE11P, UFD1-AS1, MIR5588, ENSG00000267125, ARPC2, LRRC14, SNRNP25, ENSG00000268186,
MLLT10, CAPN9-AS1, ENSG00000279491, CCR6, BRD10, SYCE1L, SLC25A37, LLPH, ZNF253, NEFM, STOML2, CCDC146, SLC30A6-DT, RPL32P29, CORO1B, ENSG00000244560, IZUMO1, POLR2F, PAK4, VCPIP1, XRN2, LOC105370921, STX18, SNORA73A, KLHL35,
NR2F2, ENSG00000237092, CDK13, SEC31A, ZNF547, EME1, ACKR2, MIR7155, FYN, INVS, ENSG00000236080, LMO7-AS1, TRAF2, TDP1, REL-DT, CLIP2, ZNF445, AC007038.2, CUL4A, XKR6, ACTN2, AC007570.1, SLU7, CTSZ, EFHB,
AHI1-DT, SYN3, GTPBP1, NAV3, RNF217, EVA1A, PLCG1, RAVER1, SYTL3, CBX1, DNAJA3, NUMA1, EPHA2, SNORD93, WARS2, ENSG00000241532, ENSG00000255198, PLEKHN1, TEX28, DGKQ, ENSG00000223774, AC116366.1, ENSG00000251003, TMC3, CHURC1-FNTB,
SERF2, LINC00996, HMCES, MT-TT, RNU1-108P, ZIC2, ENSG00000248996, UBE2O, ENSG00000231441, RN7SL678P, MDH1, TRPM2, STEAP2, AP006621.1, TYSND1, MED10, ZNF687, PRDX2, SSTR5-AS1, GRAMD4, HIGD1A, PIPOX, CFAP298-TCP10L, LRRC42, TEX29,
RNU1-132P, NDUFA8, BAIAP3, LSM4, ZNF362, MIR194-1, PISD, AGTRAP, PEX39, LRPPRC, AKAP8L, SNORA22, SMG1, GLUD1, ZDHHC14, COXFA4, MIR6726, SCGB1D1, TMEM94, RABL3, CNTD1, ZC3H3, COPS7B, ZNF324B, ENSG00000280233,
MIR647, LMO4, AC008897.3, RAD51D, HOXA10, ID2, FOXJ1, PLAT, RBM15B, CEP128, TNFSF13B, AP001107.5, FEM1B, LTO1, HAT1, AC087623.1, ENSG00000258999, CATSPERD, H3C11, AP003717.1, GDPD5, GATAD2A, ZNF7, RNU6-476P, MAK16,
KATNB1, NCOA4, MATR3, CDC45, ENSG00000280143, VAMP5, ENSG00000260475, EFNB2, CWC25, PUM1, ENSG00000215893, ALDH1A2, ARRDC3, HCFC1, AC005034.5, CNOT3, ATP8B2, RPL21, ENSG00000257384, ENSG00000230140, ENSG00000257539, ELAVL3, CRYM, ZBTB6, ENSG00000196605,
ZFHX3-AS1, AC127521.1, TRIQK, CCNYL1, ENSG00000223495, AGFG1, ZNF182, INTS15, ANKEF1, HPCAL1, DAPK1, LINC02724, ENSG00000279569, RMRP, PRKG2, ENSG00000249590, RILPL2, ENSG00000214455, CDC20-DT, NUDT6, HSD3B7, AC006441.3, ENSG00000225813, AC027031.2, KCTD1,
ZNF786, ELOC, KRABD2, GIMAP5, ENSG00000276965, MHENCR, PTP4A2, AC009403.2, AP000692.2, CDC42SE2, ERICH6B, LOC124904721, ENSG00000267416, ZNF765, AC025278.1, ENSG00000226004, ENSG00000271784, REST, TBX18, ENSG00000279995, EIF1, DUSP7, AKAP9, ENSG00000211683, NUP43,
PEBP4, GLS2, HIKESHI, DPYSL2, ENSG00000254027, XPO5, MCAT, SLC22A4, RNF167, UBE2E2-DT, KXD1, CRIM1, ENSG00000264148, CSKMT, DNAH14, PACS1, TMEM120A, TSEN34, CALR3, AC009955.2, DPP3, POLD1, VARS2, N4BP2L2, PIGW,
PAWR, LINC01117, ENSG00000228340, SRP14, UBA5, SNORD66, AC009495.3, GPS1, RPS6P23, HOXA4, INTS14, ENSG00000200091, MRPL21, AP001157.1, UBE2W, FABP5, SMAD6, KANSL1, GABPA, AC010976.1, SNORD70, GPR162, HOXA11, PDE2A, NIBAN2,
ABCB6, TNFRSF14, MIB1, ZNF384, MSL2, GZF1, TKT, ZBTB38, EMC3, CCDC102B, SNORD116-25, AC005391.1, ELK3, ABCC1, EPC1, ENSG00000266844, CAMK2D, PLK1, ENSG00000281490, IVD, ENSG00000225347, TOB1-AS1, AARSD1, WSB1, AC096586.1,
ALDOA, PEA15, USP48, ENSG00000268685, RFC1, MIR5684, ENSG00000144785, MIR6803, ENSG00000213003, NR2C2AP, SPACA1, ENSG00000266865, AC011466.1, ENSG00000273908, RNU2-17P, ZFAND5, HYOU1-AS1, HDAC7, TUBB, KF459542.1, SNORA24, LOC100420532, LACTB2, RNU1-6P, RPL34-DT,
ZNF862, ENSG00000226314, RPL23AP20, ENSG00000166104, DGAT1, GRK4, MEF2C-AS1, CEP250, CHAC1, NKX3-1, PHF5A, MYO7A, PPP4R3A, SEC14L1, TRMT10B, ZBTB10, HDAC3, RN7SL525P, AC005828.3, MEF2D, TSSC4, ENSG00000229567, ENSG00000283196, ITGB3BP, RPP25L,
HIST1H3B, ENSG00000228393, ENSG00000258256, MRPL39, GFM2, OLFML3, ENSG00000264538, LINC02863, INKA2, ADORA1, ENSG00000223782, ZNF606-AS1, TTC39A-AS1, IFITM5, AC116348.1, PSTPIP1, ENSG00000281348, SSPOP, ZNF195, NUP50, SNORA84, HELZ2, USP3, BOLA3, TOR1AIP2,
SLC9B2, MARK1, AL031709.1, APLP2, TAX1BP1, AC137834.2, PITPNA-AS1, GIPC1, ACRBP, SLC10A7, SNAI3-AS1, RN7SKP160, UPF1, MIF4GD-DT, PARP2, TBC1D16, FMNL1, RRM1, BEGAIN, PGAM5, SLC16A14P1, HNRNPDL, ZDHHC8, ACTR1A, ACIN1,
SIGIRR, RPS27, ITGAEP1, ENSG00000282034, PCBD2, TMEM185B, FSTL3, ENSG00000227417, POM121, SMG1P1, LRRFIP1, SNORA78, RAB7B, UBE2J2, PRMT7, DRC5, PAIP2, ENSG00000197943, ENAH, COL6A4P1, ENSG00000229299, HINT3, ADAT2, ENSG00000227953, ALCAM,
ENSG00000264031, RASL10B, DNAAF19, COPS5, EMC1-AS1, TRUB2, AL357314.1, ACVR2B, UBTD2, AC135050.5, AC005674.2, GAPDHP51, ENSG00000260170, ENSG00000225511, TUBGCP6, CARD8-AS1, ENSG00000260927, MT-CO2, TRMT10C, ZNF540, C22orf23, HNRNPH3, BACE1-AS, SLC7A5-AS1, LRRC27,
C8orf58, HNRNPA1P49, UBC, H2BC26, GPX4, U8, ZMYND8, SCARNA16, ARL1, SKIC3, MTCP1, MPDU1, CSTPP1, MIA, ZCCHC3, ENSG00000218537, AC100835.1, TMEM198B, SHANK2, HNRNPD, ZNF395, DCAF8L1, TUBB8P2, GRHPR, USP2,
ENSG00000256951, ENSG00000228327, MKRN2, ENSG00000233246, ENSG00000235298, ENSG00000258503, GALNT3, ENSG00000271991, AVIL, HSD17B12, DUS1L, ENSG00000261485, B9D2, MIR4521, RNU6-1178P, UBE2V1, ENSG00000279236, PPM1A, TIAL1, RREB1, AKR1D1, PBX4, TIMM13, STX18-AS1, MIR124-1HG,
ACTN4, LINC01337, TUBB1, SLC16A6, SOCS7, ZNF800, P4HB, ENSG00000262294, EHBP1-AS1, ADAM10, SDCBP, HELQ, SMG1P7, HK2, PTK7, DEDD, MYH9, AL121989.1, LETMD1, NUP62, MIR3153, DUSP28, EPS8, ENSG00000269749, RTL8A,
KIFAP3, TBCD, TMF1, EIF2AK1, ZC3H12D, DLEU2, FANCG, FMO5, ENSG00000233108, ENSG00000257921, ZNF791, GP6, XPC, TAGLN3, CCDC14, SLC25A34, CEP57, ZNF585B, SRA1, NDUFA6-DT, CBX7, CDC25B, ELOB, PRSS12, AGAP1,
GTF2I, TRIB2, SNHG3, ZFAND2A, DPY19L2P1, BZW2, MIR7845, SMC1B, ENSG00000188707, ENSG00000230914, AC011899.3, LOC105372165, MRTFA, SEMA4A, MED23, SETX, ASIC3, NUDT8, KHK, LYST, ENSG00000232044, DNAJB12, ENSG00000240163, ENSG00000272752, MCPH1-DT,
HIRIP3, WT1-AS, ENSG00000224888, VEGFB, RPS5P6, STYK1, STT3A, RPL3, LINC01115, CNP, ENSG00000250560, SNX10-AS1, AC009118.3, LRRC59, F5, TCF7, LINC00667, CDKN2C, LIN37, ENSG00000250016, RNVU1-15, CCNI, CACNA2D4, TFPT, CIPC,
PHYHIP, CNGB1, YTHDC1, AP000873.4, AC009120.2, ENSG00000264655, GTF3C2-AS2, AC025280.1, NIPBL, MIR3178, TAF1D, ZNF331, RHBDD2, PNPLA1, KBTBD8, SDAD1-AS1, SNORD36C, RN7SL260P, SYNJ2BP, DHX36, TSNAX, RAD50, DDIT3, OR51B8P, TUG1,
LOC124904039, ENSG00000273184, ENSG00000267150, DUX4, CST7, SNAPC3, ENSG00000281501, PDE4C, ENSG00000280067, FMC1, ESR2, ENSG00000261702, RAPGEF3, TMEM51-AS1, DCP1B, PDCD6IP, AC087752.3, AC008763.1, H2BC20P, LOC100130548, ZNF8-ERVK3-1, NDEL1, MYRF-AS1, AL162231.2, LYN,
ENSG00000278819, SYNGAP1, ENSG00000270799, RABGEF1, RNF181, BAD, NUBP2, THUMPD3, INO80, WBP4, ENSG00000257718, NCAPD2, MTR, RPS27A, VPS51, UTP15, AL138762.1, KRI1, AC010834.1, COX11, IPO4, CEP76, CFAP95-DT, GTF2A2, KIFC3,
CPAP, LOC124902769, LMO2, AP001775.2, KRT8, CCNL1, MUTYH, LENG1, HMBS, LOC101929269, AC005342.1, PIGG, ENSG00000257681, GINS4, SMAP2, LOC105371430, ZFAND1, GRPEL1, ERN2, RPSAP46, TIPIN, AP001372.3, LOC124900916, AP005329.3, ENSG00000259353,
ENSG00000273106, IQUB, AC012254.1, AC021739.2, TDRD6, SLC43A2, WWP2, TAP2, NABP2, SURF1, SNORA27, SLC44A4, SNX16, ENSG00000235354, WDR13, ENSG00000170919, STEAP2-AS1, TRIM2, AC006262.3, FAM90A14P, KNSTRN, MCOLN1, SEPTIN7-DT, ZNF675, UQCRFS1-DT,
RNASET2, ENSG00000223476, RNA5SP60, DHX30, PARK7, HSPBP1, AC137630.3, AP1S1, ATRN, SNORA81, SNORD58A, CNTFR, ADAP2, ZC3H18, ATG16L1, ENSG00000267629, PIBF1, NPHP3, RNA5SP282, PPCS, COG4, PNPLA8, HMG20A, ZNF695, ENSG00000280316,
PPM1G, SLC2A10, SLC25A42, EPN2, AARS1, SMPD2, ENSG00000227203, ENSG00000260103, DYNLT4, ENSG00000260498, IVNS1ABP, SNHG5, TMEM120B, ZSCAN21, AC025178.1, RCAN1, ENSG00000146147, DDRGK1, AZI2, RPL13P7, GALNT11, MKLN1-AS, EIF5B, SMG7-AS1, SRPK1,
LINGO3, LINC01503, AP000936.1, ENSG00000280138, AC087742.1, NDUFB2-AS1, EXOSC6, ENSG00000280326, DGCR8, EIF6, CTR9, MALAT1, MIR6816, LOC100310782, PLOD3, RNASEH2B, CPEB2, FOXP4, MIR5695, CD160, DRG1, ENSG00000269139, HBS1L, ARPC5, MKRN1,
GOPC, ADAM9, SATB2, FBXO25, IRF7, ACTN3, C22orf39, HR, RCBTB2, ENSG00000259280, ESCO2, CBX5, ZFAND3, ATP1B3, ENSG00000236115, XPO7, EPS15-AS1, LINC01619, PARD6G-AS1, MIR1273C, FAT4, AL135960.1, DHRS7, INTS8, NFIA,
SLC12A2, FCHO2, TMEM191C, AC087392.5, ZNF185, UBXN4, WASH6P, AL121829.2, PPP1R27, SLC23A3, CIMAP3, MIR3667HG, DDX11L17, ENSG00000280002, BCR, PDK2, ARF1, MAIP1, MELTF-AS1, RBBP5, PLK4, AC114812.2, DMXL1, AL663074.1, PRKAR1A,
SUCO, RN7SL827P, SPIDR, MTHFR, MAT2A, FSD1L, AC005253.1, AC022164.1, IK, ENSG00000218757, C3orf38, OSER1, DNAI1, ENSG00000279447, MAPK6-DT, PLEKHG6, GLOD4, CFAP221, TM2D3, LOC124906712, ARHGEF19, BOD1L1, CTF1, PINK1, PLAC9,
ENSG00000004866, IL5, TMEM263, TAGLN, IFI16, STYXL2, SNX14, CNIH2, ENSG00000278513, UBE2F-SCLY, NOTCH2, HSPB9, ZNF316, UBXN11, ITGB1-DT, RASSF5, HIGD2A, MYLIP, AC104794.5, SLC20A1, BTBD9, MIR210, ENSG00000253633, AC008875.1, EFNA3,
BLM, XRCC1, ELMOD2, ENSG00000230658, ZBTB35, AC013472.3, LINC00968, KLF10, METAP1, DCTN6-DT, MIR4513, BOD1, CFAP251, EIPR1, PSMD9, C11orf91, HIF1A-AS3, ERP44, ADAR, CIRSR, LINC01409, ATG4D, UNC93A, JARID2, ZNF101P2,
SNRNP200, PPP1R12C, PWWP2A, MISFA, ZNF678, PCID2, PHKG2, DNAJB14, ENSG00000266904, ENSG00000199691, AL591167.1, C1orf167, ENSG00000235665, STARD9, ENSG00000188365, THYN1, ENSG00000254023, VIRMA, AC090607.5, AC000123.1, C3, ENSG00000224157, CCDC144CP, MEGF9, OR7E47P,
MSANTD3-TMEFF1, SNRNP40, AC018752.1, NPPA, ENSG00000251537, CNNM2, CYBC1, ENSG00000212163, LENG8, TAPBP, DZIP1, LOC105372430, AC105020.6, ENSG00000249212, XRRA1, GANC, H1-4, RPS15, CYP51A1, RPS6KB1, RBBP9, MRPL33, FAM81A, GALNT1, ENSG00000237130,
PLA2G6, NR1I3, AC018553.2, GTSE1, SELENON, ENSG00000280186, NACC2, NRG2, AURKAIP1, PHLDB1, PROX1-AS1, ENSG00000233028, U73169.1, CEP170, COX20, UBE2G1, ANKIB1, SNORD84, AC142472.1, LYPD4, CCNB2, FBXW11, SYNGR3, ENSG00000277269, SULT1A1,
G3BP1, AK3, AC245140.2, AC064807.3, CIC, MED22, ENSG00000229436, RNF34, ENSG00000273047, TIRAP-AS1, QRFPR, ENSG00000259357, BRAF, RN7SL23P, SEC24D, RNU6-92P, C15orf40, ENSG00000260274, LOC124900372, MYL5, MDM2, RNVU1-2A, FOSB, ENSG00000248365, PHF11,
NME2, PEX6, MTMR9LP, DCAF4L1, ENSG00000270024, CALCP, LINC01431, CFAP96, MIR4482, H2AJ, GTF2IP12, MIR6779, AL359792.1, ENSG00000282855, KLHL41, ENSG00000279584, LINC01126, SEC16A, UCHL5, RSPH9, EML5, EEPD1, SNORA73B, VAMP4, MAEA,
AHCYL2, TPRN, NOCT, ENSG00000272663, OTUD7A, RPN1, CASP9, ACOT12, ENSG00000262408, THOC7, ENSG00000223896, MIR6085, VPS37B, SNHG25, IBA57-DT, GGPS1, ENSG00000236580, ATF7IP2, CEMP1, NSMF, IAH1, ENSG00000279649, CENPBD1P, AL390726.3, AC127024.4,
POLR3E, TOPORS, AC084125.4, MCCD1, ACTR2, ADAMTS7P4, APP-DT, CENPP, FSCN1, RNU6-5P, AC078889.1, IL4I1, MPLKIP, SEC62, AC125611.3, AL021878.2, ZNF516-DT, ENSG00000227775, RAD51, RBM23, SENP5, ZFYVE1, ZNF473, RPL10, YAP1-DT,
SNORA67, KPNA6, AC027290.1, MEGF8, TTC5, SDHAF3, ENPP7, FAM162A, TGFB2, STX1A, PLAC8, HIBCH, ENSG00000270711, HSD11B1L, C19orf44, ZRSR2, LOC730098, NT5DC2, AC012676.3, MGST1, CTHRC1, ENSG00000063587, CCN1, ENSG00000271889, STMN3,
SMAD3, OVCH1, BCL2L11, NUP88, BACC1, HIVEP2, ZNF808, SCYL3, RAB4A, ENSG00000279253, AC002470.1, ZNF710, ATRAID, LMLN, LUC7L3, CWC15, JUN, SOD2, PSMD8, LOC122526780, MIR6826, TTC32, C3orf86P, ATP5MFP7, RFXANK,
DAP3, LOC124900271, NANS, ENSG00000223799, RPL14P6, TMEM86B, SLC39A10, ATXN3, AC005776.2, RNA5SP419, AL160408.4, SEPTIN1, ENSG00000232791, NPLOC4, MLPH, RNF111, CST6, LINC02481, BBC3, CFAP263, CCSAP, HLA-Z, NFIB, LRRC28, ZNHIT2,
NIFK-AS1, IL11RA, KBTBD6-DT, TSGA10, LEMD2, AC097724.1, CS, ADISSP, ENSG00000235088, MKRN2OS, LUC7L2, THTPA, EBNA1BP2, CASP8, ENSG00000226148, LINC01816, SEC22A, ARHGEF11, LINC03100, ODAD3, PRPF19, LINC01970, FBXL19, FASN, ENSG00000196741,
MTX1, CELF6, PIGB, PARP15, AC083880.1, TWIST1, AC007950.2, TRIM28, CCDC34, MIR625, AC073655.2, NMRK1, NBEAL2, ACSF2, PRKRIP1, TCEANC2, ENSG00000280571, DDX6, ROBO4, ENSG00000227257, ING4, AC034102.3, ZNF461, MRPL37, ENSG00000279430,
WHAMM, AL121987.1, ITGA5, PRDM4, NAA10, ENSG00000272524, AL137856.1, ENSG00000225401, CLEC3B, TUBB3, ENSG00000280904, AL031600.3, MT-TS2, WNT11, FAM185A, VTI1BP4, AC004477.2, EOGT, DIPK2A, ARG2, MTCO3P12, RPL7L1, CEBPZOS, ENSG00000280407, NAALADL1,
AC139887.1, ADAMTS15, DTL, ENSG00000231856, AC023310.4, TRIM52, ENSG00000255627, ENSG00000231160, LNP1, HOMER3, PRR12, ALDH3A1, CFAP276, TAF9B, WNK1, TTBK1, ZDHHC16, C1R, ENSG00000273025, TPR, ACBD3, ENSG00000224032, ENSG00000259943, MGRN1, PDZD7,
ENSG00000251131, TMEM143, MBLAC2, PDE7B-AS1, SLC19A1, TMEM201, CEBPG, ENSG00000263917, EHBP1L1, HMGN1, RMDN1, RPL23AP79, DYRK4, TMEM167B-DT, GPS2, EGLN2, HEATR6, AC011510.1, ENSG00000253172, WTAP, TNRC6C-AS1, STMN1, GARIN5A, B3GALT9, NKTR,
NDUFC1, AL353708.3, AC010761.4, ZFHX2, AL049597.2, PDE4B, DNER, SLC25A22, ENSG00000260005, ENSG00000225447, ENSG00000237298, AL604028.1, MLANA, NBAS, TTC27, CEP85, YPEL4, TRAF7, AC005614.1, SH3BP5-AS1, ENSG00000277583, CFAP298, H2AC10P, CHD8, DUT,
CACNA2D2, KRTCAP3, AC010973.2, RECQL, ASPH, MRPS21, PTMA, SLC38A2, KCNIP2, ENSG00000232065, ENSG00000227543, HUWE1, AP003119.1, ETFB, ENSG00000279608, VPS9D1, LOC100421173, DNAH10, SLC35D2, FCGR2A, RN7SL644P, AIDA, DLG1-AS1, MIR141, AC116348.3,
HBP1, HSF1, ZFP14, SMPDL3A, ENSG00000234983, ELF2, EIF4G1, SYNRG, CENPL, DNAJC5, SEMA3F, SUSD3, HNRNPAB, RPL27AP2, ANO7, USP38-DT, PTPN12, AC011773.1, FUT4, ATP6V1G2-DDX39B, RDH12, ORMDL3, AL034548.1, XG, KDM4D,
SEC23IP, CDK14, MIR6819, ENSG00000259160, ITGB2, ZNF512, HCG25, AC091053.1, MSI2, SPIN1, MIR191, GCAT, MIPEPP3, SLC35G5, ENSG00000271437, NFYC, COL18A1, TPP1, NCEH1, AC020978.6, C2, AL121772.2, LEPR, ENSG00000241318, AC087289.5,
AC018653.1, PARL, ENSG00000238279, BTF3L4, MRPS30-DT, TM4SF19-AS1, AC010969.2, MIR3684, AC120042.1, HNRNPH1, ENSG00000278480, MMS19, MRPS31P5, HMGN4, ZDHHC2, TBC1D2, DCTN2, DENND10, IFT70B, TMEM218, SELENOF, COL4A3, UBXN8, ENSG00000215546, PHOSPHO2,
RUNX1T1, DGAT2L7P, AC092117.1, KRT8P39, WDR75, ENSG00000271483, SYDE1, ENSG00000259657, AC011511.3, PSMD14-DT, EEF1AKMT3, ENSG00000272647, USP39, ENSG00000278993, MCL1, TRIM17, MTCL1, KLHL26, SH2B3, PC, MRPS23, RUVBL1-AS1, IL12RB2, LINC03057, PLCD1,
RNU6-675P, TTC36, LOC105369147, AC114271.1, CIP2A, AC012615.4, RPL37A-DT, MAPT, RCOR2, MEGF11, HEXIM2-AS2, ADNP, DLX4, TMEM128, ENSG00000281808, PFN2, LDLR, RNFT1, ENSG00000231884, EHD2, ENSG00000235042, LOC105378305, ZNF391, POLR1C, KPTN,
ENSG00000204422, UHMK1, PRRC2A, AC119403.1, STARD13, LINC00471, ENSG00000271980, LAMA3, FKBP10, ENSG00000235351, DONSON, COA6-AS1, RAF1, PDE1B, MYO1G, TMEM68, ENSG00000230820, AFG3L1P, JTB, NAGPA, RNF187, RALGDS, U7, ZNF20, AL353803.5,
HDGF, BBS10, ZNF516-AS1, LOC105372295, CINP, TMCC2, ENSG00000225842, TKTL1, TOR1B, CCDC138, CTDSPL2, CCDC59, NCAPG, PEX16, ZNF518A, ENSG00000254140, ENSG00000228492, VPS13B-DT, ZCCHC2, ENSG00000245958, MED29, ABCF3, MIR3939, TXNDC15, ZNF514,
RNF130, ENSG00000257065, AC020922.4, ENSG00000264943, PRDM9, TNNT1, PTAFR, SSU72L6, LOC100505942, DENND2D, MIR3613, SLC4A3, ENSG00000282501, NUFIP1, MIR590, ENSG00000231808, IGF2BP1, IL5RA, ENSG00000224505, RNU6-31P, CCNE1, TREH, EMILIN2, PRPF40A, NHSL3,
CARMIL2, REL, TAF2, MPIG6B, TYMP, RN7SL794P, WFIKKN1, RNA5SP437, DNAJA1, FLG-AS1, LINC02202, SQLE-DT, SOX2-OT, TRGJ1, PPP1R16A, ARL15, SSH3, PPP3CA, LOC100420066, DLL3, UBB, PTPN6, CMPK1P2, CALR, CYP4F33P,
METTL3, TXNRD1, ENSG00000233730, NEDD8-MDP1, NPFF, SNORA80B, ENSG00000278050, AC087284.1, DENND1A, ENSG00000275234, STXBP6, LRSAM1, SNORD27, PILRB, ENSG00000259992, TERT, PIK3R4, AC005696.2, RPS6KA1, ENSG00000228274, AC017116.1, TSPAN18, ENSG00000225650, LOC124900442, RPS6KL1,
ZNF343, CC2D2A, H2AC6, AL121906.2, MRAS, GABARAP, ZNF527, ENSG00000223745, ENSG00000259066, SNX13, HIP1, USP13, CCAR2, MTDHP1, LRRC8C-DT, NDUFS4, TRAF3IP2, ENSG00000245059, PCF11, LOC100420423, MIR3934, FOCAD-AS1, CNTLN, PPP1R2, ENSG00000270393,
IGF1R, ENSG00000257135, DNAAF2, GARNL3, TMEM179B, FAM180B, ZNF580, HIP1R, TSPOAP1, CCDC97, PIERCE1, TAFA2, TK1, PLAG1, SNTG2, APOE, PEA15-AS1, HNRNPC, SLC8A1, ENSG00000242324, TFDP2, TM2D1, HYLS1, UBE2E1, SLC15A3,
ZNF252P, CAPN1, MECP2, AC007556.1, PSMA5, SCIMP, NUP35, CDH4-AS1, SLC9A5, FEN1, ZDHHC7, ENSG00000272931, AC023389.1, AL358472.4, AC027307.3, P3H3, ERP27, RN7SL698P, ENSG00000283176, AC007283.1, ENSG00000217862, LOC105370777, ENDOV, TXNDC12, THRB,
ATP2A3, SLC35F2, PPP2R1B, SNORD46, GOLGA8B, STAT1, AL645608.5, JARID2-AS1, ZFTRAF1, ELL, GHDC, ASH2L, MDC1-AS1, UBE2C, ZNF440, NDUFA13, GTF2H1, ABR, HERC3, ERRFI1, MIR4727, ENSG00000273961, NUP210, SFT2D1, RN7SL368P,
LOC124903780, PHGDH, LEF1-AS1, SLAIN2, H2BC7, RPL26, AC004542.1, ORC1, GRINA, JMJD1C, LYPLAL1-DT, DLGAP1-AS6, ADCK1, MCM4, DDX20, AC044839.3, KLHL36, GPR137B, MRI1, PJVK, SUN3, MAML2, SLC25A3, OXSR1, DCAF10,
AUP1, MEX3C, PYCR3, STAT2, IKBKB, ABCD4, SERAC1, MIR302CHG, ZHX1-C8orf76, BNIP3P40, RNF139, C1QTNF1, TMED6, INTS13, MUC3A, LHX4, DYNC1LI2-DT, ZFP91P1, KRT18P31, AL135787.1, RRP7BP, FGGY, TRIM56, SNORA5C, AC116036.2,
GSDMB, ENSG00000261423, GNAQ, ENSG00000272556, ATP8B4-AS1, ENSG00000232022, WDR41, ENSG00000180385, CCDC125, PPIL6, PLAGL1, ENSG00000225920, ANKRA2, HEXIM1, UQCRQ, COX6CP7, RCC1, AC087222.1, CAT, MIR6737, USP2-AS1, MARK2, SNUPN, C17orf58, HOMEZ,
RAD54B, RN7SL381P, CCND3, ZPR1, SFXN4, EDRF1, MTRF1L, CHKB, CACUL1, AC009248.2, BATF3, TP53RK, DRC4, NIF3L1, PFKFB4, LDHAL6A, ENSG00000280607, CCDC24, TREX1, VPS50, GLS, PNN-AS1, ENSG00000230021, ENSG00000260909, ENSG00000237054,
ENSG00000279187, LBH, RRM2, MRPL20, DDX42, ODF2-AS1, SLC7A5, TXNDC17, DGCR11, CHID1, ENSG00000278400, HSPB1, DTNB, ENSG00000233547, PSME3, DDX55, IGSF10, BCL2L12, RTEL1-TNFRSF6B, LETM2, MIR103B2, MIR200CHG, YEATS4, AP003068.1, ANP32B,
CRYBB2P1, PLCB3, MEX3B, DNAH11, TNXB, FZR1, TOMM7, UBLCP1, SNORD37, AC092171.2, NOP14, NDUFA3, LINC03236, RPS3P3, ENSG00000232098, PLEKHA8, LTAP1, PRKAA1, MIRLET7G, SNAP23P1, MYBL1, ENSG00000278865, RPL22L1, CFAP418, PCK2,
ENSG00000224467, AC022211.3, INTS11, AC068205.2, SNAP23, COQ6, RNU6-1214P, BNIPL, CNRIP1, MORN1, SLC35F5, ENSG00000230061, SCARNA11, PDCD2L, NUCB1-AS1, FBXL5, ENSG00000267268, DYNLT5, AMOTL2, MRPS34, C1orf50, EIF5, ENSG00000232815, STYXL1, CCDC107,
RGL1, AC013394.1, VMP1, AC022211.1, DHX9, RAB33B, NIP7, WASH3P, WWOX, AC069503.1, ENSG00000279363, TMEM132A, SLC60A2, WDR33, ENSG00000234356, NAXD-AS1, CORO7, NQO1-DT, GALNT16, NOB1, ANKRD17, BNIP3P47, DPY19L2P2, MCRIP1, ACY1,
MALSU1, IFT56, KAT5, NELFCD, ENSG00000250350, TUFM, CALCOCO1, AP004550.1, AGAP2-AS1, RBPJ, MRPL55, EME2, CLK2, ADGB-DT, CAPN15, CCDC12, PAK1, ENSG00000120709, MAP3K12, FLYWCH1, TSFM, ANKRD42, ENSG00000250853, GLMP, ACOT2,
BBIP1, AC093732.2, SCMH1-DT, RFX8, TUBA1A, SLC22A15, TGFB1, LOC101929413, HACD4, NCLN, GAS2L1, SPMIP1, RNU6-759P, ENSG00000228247, ARVCF, GK3, EPB41L2, RASGRP4, ESYT3, ENSG00000258959, RN7SL288P, FAAP100, OAZ2, RNU4ATAC11P, ENSG00000251619,
AC073896.5, AIP, MRM3, SPAG6, AC026471.4, MIR6811, SNORD55, DEF6, ORC2, ENTPD6, LINC02482, SIRT2, FOXP2, NOP2, UNC93B1, TRIM46, ZNF521, ENSG00000267475, TTC33, RN7SL600P, MIR6783, AC023421.2, ENSG00000230124, SNORA2B, IDH3B,
MIR4312, ENSG00000231395, SPTY2D1, CBX8, AIG1, CHST11, GNB1L, RN7SKP153, VPS33B, ENSG00000236939, SPAG9, GNG4, IDI2-AS1, ENSG00000226745, OXSM, DIS3L2, ABHD2, ZNF774, BX284668.6, GNB5, HSPA1B, IRGQ, ENSG00000232220, DGUOK, OBP2B,
COL7A1, EXOC8, BTG1, SNRPB, MESTIT1, SGSM2, ENSG00000256176, EBPL, STIM2-AS1, ENSG00000258982, APEH, DLL1, ENSG00000248751, FBXL17, PRR19, ENSG00000223635, ENSG00000281584, RPL9, MARS1, YTHDF2, AKAP5, RAP1GAP2, ZNF575, ATP5MF, PDE7A,
RNA5SP69, DAZAP1, RNF220, AC127522.1, MYLK2, PKIG, GCK, FRG1HP, TAF13P2, PPP1R37, MXD3, SAR1A, RN7SL819P, MFAP1, MT-TF, ENSG00000258380, VGLL4, GNA11, OTX1, MTARC1, UNK, ARID1B, REEP3, TRNT1, PHF7,
MED19, ZMAT5, TLE6, ARFIP2, SNORD33, PSPN, NAPRT, EMC9, VCP, NUCLEOLIN, EML4, STRADA, LOC100422528, MYO15B, SCCPDH, RPSA, PINK1-AS, ENTPD4, ENSG00000176912, PHLDB3, LDHA, EFCAB13, SCARNA2, SPATA4, SIRT1,
LINC01606, COG2, ITPK1-AS1, AL589935.1, LITAF, RPL19, PTTG1, TEX22, EIF3B, SNORD15B, ENSG00000254225, AC011468.5, TIGD3, MLC1, PGAM1, AC005840.2, ENSG00000230337, HCLS1, TRIB1, SSBP3, SNORD92, ENSG00000236535, C6orf62, ENSG00000261242, GARIN1A,
RTN4, AC121757.1, ZNF266, AC079305.1, YIPF3, ECI1-AS1, YTHDF3, APBA2, AC116021.1, MIR3158-1, CLASP1, RNA5SP439, TXLNA, AC009097.3, SLC2A5, AL356019.1, MED17, USP45, CATSPERE, SPATA32, RECQL5, ESRP2, TRABD, ZER1, B3GNT5,
UQCC3, NDUFV1, BBLN, SNORA51, NPL, PDCD11, CCT6P1, ENSG00000226220, AL451074.5, OXCT2, TTC3, COMT, ENSG00000278330, ENSG00000255508, SLC66A1, ENSG00000181135, GLE1, SBNO1, ENSG00000231310, RGS9, ENSG00000064489, FNTA, ING5, EGR1, PPP2R2A,
SAP18, AMZ2P1, OOEP, WASH2P, CCDC92B, ZNF784, ANKRD11, SMIM29-AS1, AC005042.2, MXRA7, ENSG00000273472, ENSG00000236703, ZFYVE9, WBP2, ATP5IF1, CLSTN3, FKTN, RNU6-1, SENP6, TNPO2, ZNF155, ENSG00000257878, ENSG00000260622, HEYL, CIAO2B,
AL049780.2, LIN9, ZNF385C, TMOD4, TMEM53, AC005726.1, AC005786.2, MICOS10, AC009133.4, BCAR3, ENSG00000261419, DTD1, ZNF581, CBX2, RPS27L, RAB9A, TRAP1, RAB23, ABHD11, DYNLL1, LOC124907725, ZCCHC8, TMEM184B, MTDH, SLC8B1,
NOXA1, YIPF4, THAP9-AS1, RNVU1-7, ZFP30, FRS3, FAM228B, HOXB-AS3, LST1, ENSG00000215790, ENSG00000229407, AC025280.2, AC007679.1, ENSG00000251018, AC005899.6, ZBED8L, ENSG00000184414, PEPD, ATP8B3, RNU1-124P, AC008897.2, SKA3, AL360181.1, DHRS4L1, POTEH,
POLE2, TESK2, ENSG00000264920, CD68, RN7SL505P, LOC124903629, MPND, ENSG00000199730, SNED1, ENSG00000260526, KLHDC3, RNVU1-23, TP53I13, CCT5, MLLT11, AKR1A1, ENSG00000213673, ZNF473-AS1, TMEM30A-DT, ENSG00000246203, GDAP1, HERPUD1, RAC3, AC068724.1, NFATC2IP-AS1,
IDH2, CHST14, SNORD36A, ATP5PB, ATP6V0A2, UBE2R2, THSD4, MIR4512, KRTAP8-1, ATP11B, HDHD2, DENND3-AS1, SNORA19, SERPINI1, CCT7P1, SETMAR, PRR4, MIR126, ATP5MJ, AC104695.4, GIT1, ITSN1, CYP20A1, FRAS1, TRAM1,
NME1-NME2, RBM33, NUDT16-DT, ZNF486, RNA5SP243, CETN3, ZZZ3, SRCIN1, LINC03146, CPEB4, GLIS3, ENSG00000267980, CHFR, PMS2, ENSG00000276089, ENSG00000260537, POLE3, PTK2B, SCG5, DNPH1, MIR3918, TRA2B, B3GAT3, ENSG00000235908, RPS4X,
ENSG00000283299, ENSG00000260682, ENSG00000220804, PYM1, AL023803.2, CATSPERG, IRAG1-AS1, MYDGF, ATP5MC1, NIPAL2, ENSG00000244682, DDX31, CCT2, AC002310.2, ENSG00000225138, PYGO2, TASOR, AC020913.1, ID2-AS1, ERN1, H2AC13, PLAUR, TTLL4, PIK3R2, PAK2,
IQGAP1, ENSG00000259215, ENSG00000259232, ENSG00000259738, C2orf42, PPP4R3B-DT, NEAT1, AC087620.1, ENSG00000259712, IL17RE, UBAC2-AS1, MLNR, TGIF1, ALDH9A1, STK40, HAX1, L3MBTL3, MAP7-AS1, ALG9, CMTR2, MRPS25, LIPT2, CLUL1, E2F4, AC092316.1,
ERCC5, SPIN2B, RASSF1-AS1, ENSG00000246575, ABCG2, ESYT1, H2AC8, PPIEL, PGPEP1L, DRAM2, C14orf132, QTRT1, RNVU1-31, PLAGL2, C1orf122, AC084024.3, ZBTB18, KLF13, MRPL27, CEP164, ENSG00000215154, ENSG00000223478, PTDSS2, BMF, ABCC3,
ENSG00000246334, AC005779.1, OVOL1-AS1, MIR302C, ENSG00000268992, TAX1BP1-AS1, FOS, TICAM2, TTC4, NCOA6, TUBGCP4, ENSG00000280149, GALNT8, ENSG00000263370, POLR1G, MAN2A2, DRC9, RNU7-1, ATP6V1D, SNORA31, HERPUD2-AS1, PTPN18, VAMP7, ENSG00000234770, AC009093.2,
CILK1, YBX3, RC3H1-DT, RCHY1, PPP6R2, BROX, BMI1, SNORA70, POLG, ACTA1, CDKL1, REM2, AC100778.3, ZC3H11A, CDCA8, ENSG00000279753, IFT38, ENSG00000265401, RPS14P6, DRAP1, NLRC5, ENSG00000260101, PIDD1, GAB3, NOC2L,
HOMER2, ENSG00000253434, ENSG00000166272, H2AC9P, H2AC11, ENSG00000225422, MTAP, PIM2, EML6, ENSG00000230955, ALG1, VCL, AKAP13, SRPK3, SLC35H1, VPS33A, TRAF6, MUC20, ENSG00000232970, PFDN2, PDGFC, FST, ZNF655, CHEK1, JOSD1,
PSMA3, LARS1, AL157786.1, TTLL9, GNPNAT1, TSLIG3C, SCN1B, ENSG00000259996, PMS2P1, PDE4D-AS1, PBX1, VPS29, AC091133.3, SNORD1C, TSPY26P, OGA, ENSG00000222460, GAS6, INTS6L, ENSG00000271918, PCBP1-AS1, PFDN5, EP400, BRF2, ADAT1,
ENSG00000205534, TRMT5, NUP98, PSMF1, TSN, PPIAP64, SLC44A1, PCGF1, ROR2, ENSG00000215237, NAPB, PPP1R18, TDG, MIR181B2, MIR6766, ENSG00000260874, TAF6L, C17orf113, HDAC1, BIRC6-AS2, SNHG17, ZBTB48, ENSG00000271727, KIAA0930, PCP2

Factor: PEX2 (peroxisomal biogenesis factor 2)
